Organism: Sus scrofa
Source: Gene Ontology annotations
Aspect: biological process
Evidence codes: IEA electronic annotation

Genes annotated directly (1):
- TBX4 (T-box transcription factor 4): involved in, IEA

GO term: embryonic lung development
The process occurring during the embryonic phase whose specific outcome is the progression of the lung over time, from its formation to the mature structure.
Identifier: GO:1990401
Parent terms: is a embryonic organ development
